iModulon: PAL Dup iModulon
Species: Escherichia coli K-12 MG1655
Database: iModulonDB, dataset precise815
Category: Unknown
Method: independent component analysis of an RNA expression compendium
Expression variance explained: 0.09%

Member genes:
- galE (b0759): UDP-glucose 4-epimerase [Cell wall/membrane/envelope biogenesis]
- yfjJ (b2626): CP4-57 prophage; protein YfjJ [Function unknown]
- galR (b2837): DNA-binding transcriptional dual regulator GalR [Transcription]
- yhjY (b3548): conserved protein YhjY [Cell motility]
- tag (b3549): 3-methyl-adenine DNA glycosylase I, constitutive [Replication, recombination and repair]
- yiaC (b3550): putative acyltransferase with acyl-CoA N-acyltransferase domain [Transcription]
- bisC (b3551): biotin sulfoxide reductase [Energy production and conversion]
- yiaD (b3552): PF13488 family lipoprotein YiaD [Cell wall/membrane/envelope biogenesis]
- ghrB (b3553): glyoxylate reductase [Energy production and conversion]
- yiaF (b3554): DUF3053 domain-containing protein YiaF [Function unknown]
- yiaG (b3555): putative DNA-binding transcriptional regulator YiaG [Transcription]
- insJ (b3557): insertion element IS150 protein InsA [Replication, recombination and repair]
- glyS (b3559): glycine--tRNA ligase subunit beta [Translation, ribosomal structure and biogenesis]
- glyQ (b3560): glycine--tRNA ligase subunit alpha [Translation, ribosomal structure and biogenesis]
- ysaB (b4553): putative lipoprotein YsaB [Function unknown]
- wecH (b3561): O-acetyltransferase WecH [Function unknown]
- bax (b3570): putative glycoside hydrolase Bax [Function unknown]
- malS (b3571): alpha-amylase [Carbohydrate transport and metabolism]
- avtA (b3572): valine--pyruvate aminotransferase [Amino acid transport and metabolism]
- plaR (b3574): DNA-binding transcriptional repressor YiaJ [Transcription]
- sgbE (b3583): L-ribulose-5-phosphate 4-epimerase SgbE [Carbohydrate transport and metabolism]
- yiaT (b3584): outer membrane protein YiaT [Cell wall/membrane/envelope biogenesis]
- yiaU (b3585): putative LysR-type DNA-binding transcriptional regulator YiaU [Transcription]
- aldB (b3588): aldehyde dehydrogenase B [Energy production and conversion]
- selB (b3590): selenocysteyl-tRNA-specific translation elongation factor [Translation, ribosomal structure and biogenesis]
- selA (b3591): selenocysteine synthase [Translation, ribosomal structure and biogenesis]
- yibF (b3592): glutathione transferase-like protein YibF [Post-translational modification, protein turnover,and chaperones]
- yibA (b3594): putative lyase containing HEAT-repeat [Energy production and conversion]
- yibJ (b3595): putative RHS domain-containing protein YibJ [Cell wall/membrane/envelope biogenesis]
- yibV (b4615): PF15596 family protein YibV [Function unknown]
- yibH (b3597): inner membrane protein YibH [Defense mechanisms]
- yibI (b3598): DUF3302 domain-containing protein YibI [Function unknown]
- yibT (b4554): protein YibT [Function unknown]
- yibL (b3602): DUF2810 domain-containing protein YibL [Function unknown]
- trmL (b3606): tRNA (cytidine/uridine-2'-O)-ribose methyltransferase [Translation, ribosomal structure and biogenesis]
- cysE (b3607): serine acetyltransferase [Amino acid transport and metabolism]
- gpsA (b3608): glycerol-3-phosphate dehydrogenase [Lipid transport and metabolism]
- secB (b3609): SecB chaperone [Intracellular trafficking, secretion, and vesicular transport]
- grxC (b3610): glutaredoxin 3 [Post-translational modification, protein turnover,and chaperones]
- yibN (b3611): putative sulfurtransferase YibN [Inorganic ion transport and metabolism]
- gpmM (b3612): 2,3-bisphosphoglycerate-independent phosphoglycerate mutase [Nucleotide transport and metabolism]
- envC (b3613): murein hydrolase activator EnvC [Cell cycle control, cell division, chromosome partitioning]
- yibQ (b3614): divergent polysaccharide deacetylase domain-containing protein YibQ [Function unknown]
- waaH (b3615): UDP-glucuronate:LPS(HepIII) glycosyltransferase [Function unknown]
- tdh (b3616): threonine dehydrogenase [Amino acid transport and metabolism]
- kbl (b3617): 2-amino-3-ketobutyrate CoA ligase [Coenzyme transport and metabolism]
- htrL (b3618): protein HtrL [Function unknown]
- rfaD (b3619): ADP-L-glycero-D-mannoheptose 6-epimerase [Nucleotide transport and metabolism]
- waaF (b3620): ADP-heptose--LPS heptosyltransferase 2 [Cell wall/membrane/envelope biogenesis]
- waaC (b3621): ADP-heptose:LPS heptosyltransferase 1 [Cell wall/membrane/envelope biogenesis]
- waaL (b3622): O-antigen ligase [Cell wall/membrane/envelope biogenesis]
- waaU (b3623): putative ADP-heptose:LPS heptosyltransferase 4 [Cell wall/membrane/envelope biogenesis]
- waaZ (b3624): lipopolysaccharide core biosynthesis protein WaaZ [Translation, ribosomal structure and biogenesis]
- waaY (b3625): lipopolysaccharide core heptose (II) kinase [Signal transduction mechanisms]
- waaJ (b3626): UDP-glucose:(glucosyl)LPS alpha-1,2-glucosyltransferase [Cell wall/membrane/envelope biogenesis]
- waaO (b3627): UDP-D-glucose:(glucosyl)LPS alpha-1,3-glucosyltransferase [Cell wall/membrane/envelope biogenesis]
- waaB (b3628): UDP-D-galactose:(glucosyl)lipopolysaccharide-1,6-D-galactosyltransferase [Cell wall/membrane/envelope biogenesis]
- waaS (b3629): lipopolysaccharide core biosynthesis protein [Cell wall/membrane/envelope biogenesis]
- waaP (b3630): lipopolysaccharide core heptose (I) kinase [Nucleotide transport and metabolism]
- waaG (b3631): lipopolysaccharide glucosyltransferase I [Cell wall/membrane/envelope biogenesis]
- waaQ (b3632): lipopolysaccharide core heptosyltransferase 3 [Cell wall/membrane/envelope biogenesis]
- waaA (b3633): KDO transferase [Cell wall/membrane/envelope biogenesis]
- coaD (b3634): pantetheine-phosphate adenylyltransferase [Nucleotide transport and metabolism]
- mutM (b3635): DNA-formamidopyrimidine glycosylase [Replication, recombination and repair]
- rpmG (b3636): 50S ribosomal subunit protein L33 [Translation, ribosomal structure and biogenesis]
- rpmB (b3637): 50S ribosomal subunit protein L28 [Translation, ribosomal structure and biogenesis]
- yicR (b3638): RadC-like JAB domain-containing protein YicR [Amino acid transport and metabolism]
- dfp (b3639): fused 4'-phosphopantothenoylcysteine decarboxylase and phosphopantothenoylcysteine synthetase [Nucleotide transport and metabolism]
- dut (b3640): deoxyuridine triphosphatase [Nucleotide transport and metabolism]
- slmA (b3641): nucleoid occlusion factor SlmA [Transcription]
- rph (b3643): truncated RNase PH [Translation, ribosomal structure and biogenesis]
- yicC (b3644): UPF0701 family protein YicC [Function unknown]
- dinD (b3645): DNA damage-inducible protein D [Function unknown]
- yicG (b3646): conserved inner membrane protein YicG [Function unknown]
- ligB (b3647): DNA ligase B [Replication, recombination and repair]
- gmk (b3648): guanylate kinase [Nucleotide transport and metabolism]
- rpoZ (b3649): RNA polymerase subunit omega [Transcription]
- spoT (b3650): bifunctional (p)ppGpp synthase/hydrolase SpoT [Nucleotide transport and metabolism]
- trmH (b3651): tRNA (Gm18) 2'-O-methyltransferase [Translation, ribosomal structure and biogenesis]
- recG (b3652): ATP-dependent DNA helicase RecG [Replication, recombination and repair]
- gltS (b3653): glutamate:sodium symporter [Inorganic ion transport and metabolism]
- xanP (b3654): xanthine:H(+) symporter XanP [Nucleotide transport and metabolism]
- yicH (b3655): AsmA famly protein YicH [Cell wall/membrane/envelope biogenesis]
- setC (b3659): putative arabinose exporter [Inorganic ion transport and metabolism]
- yicL (b3660): putative inner membrane protein [Amino acid transport and metabolism]
- nlpA (b3661): lipoprotein-28 [Cell wall/membrane/envelope biogenesis]
- yicS (b4555): uncharacterized protein YicS
- nepI (b3662): purine ribonucleoside exporter [Amino acid transport and metabolism]
- yicN (b3663): conserved protein YicN [Function unknown]
